Organism: Gallus gallus
Source: miEAA, miRBase Chromosomes precursor

microRNAs (1):
- gga-mir-1697

microRNA set: AADN04010454.1
